SGK3 (serum/glucocorticoid regulated kinase family member 3)
Homo sapiens, KEA3, NetworKIN library

Content: substrates predicted by NetworKIN

Predicted substrates (14):
CACNG2, CTNNB1, FOXO3, GRIK2, GSK3A, KCNJ1, KCNQ1, NEDD4L, NHERF1, PDK1, PDPK1, PLEK, SGK3, TRPV5
